CD4+ recently activated effector memory or effector T cell (CTL), Blood
Homo sapiens, CellMarker 2.0

Papers: Adaptive immune responses to SARS-CoV-2 infection in severe versus mild individuals. Signal transduction and targeted therapy 2020 (PMID 32796814)
Tissue: Blood
Condition: normal

Marker genes (12):
- CD3E (CD3 epsilon subunit of T-cell receptor complex): experiment (PMID 32796814)
- CD4 (CD4 molecule): experiment (PMID 32796814)
- CTSW (cathepsin W): experiment (PMID 32796814)
- CX3CR1 (C-X3-C motif chemokine receptor 1): experiment (PMID 32796814)
- GNLY (granulysin): experiment (PMID 32796814)
- GZMH (granzyme H): experiment (PMID 32796814)
- KLRG1 (killer cell lectin like receptor G1): experiment (PMID 32796814)
- NKG7 (natural killer cell granule protein 7): experiment (PMID 32796814)
- PRF1 (perforin 1): experiment (PMID 32796814)
- S1PR1 (sphingosine-1-phosphate receptor 1): experiment (PMID 32796814)
- S1PR5 (sphingosine-1-phosphate receptor 5): experiment (PMID 32796814)
- TBX21 (T-box transcription factor 21): experiment (PMID 32796814)
